LUC7L3 (Homo sapiens): relations recorded in curated interaction databases

LUC7L3 interacts with AAR2 (BioGRID) [PMID 28515276]; ACE2 (BioGRID) [PMID 36057605]; AKAP5 (IntAct/BioGRID) [PMID 26496610]; ANLN (BioGRID) [PMID 31586073]; AR (BioGRID) [PMID 35785414]; BANF1 (BioGRID) [PMID 22939629]; BAP1 (BioGRID) [PMID 35446349]; BARD1 (BioGRID) [PMID 22990118]; BIRC3 (BioGRID) [PMID 30948266]; BMI1 (BioGRID) [PMID 24457600]; BRD7 (BioGRID) [PMID 30940648]; C1QBP (BioGRID) [PMID 32877691]; CAND1 (IntAct/BioGRID) [PMID 21145461]; CCNF (BioGRID) [PMID 36114006]; CDC34 (BioGRID) [PMID 29564676]; CEP135 (IntAct) [PMID 35709258]; CEP170 (BioGRID) [PMID 35831314]; CEP63 (IntAct) [PMID 35709258]; CFH (BioGRID) [PMID 34943047]; CHD3 (BioGRID) [PMID 28977666]; CHD4 (BioGRID) [PMID 28977666]; CHMP4B (BioGRID) [PMID 31586073]; CIT (BioGRID) [PMID 31586073]; CLK1 (BioGRID/HPRD) [PMID 12565863]; CLK2 (IntAct/BioGRID) [PMID 32707033].
LUC7L3 interacts with COPS5 (IntAct/BioGRID) [PMID 21145461]; CTCF (BioGRID) [PMID 35831314]; CUL1 (IntAct/BioGRID) [PMID 21145461]; CUL2 (IntAct/BioGRID) [PMID 21145461]; CUL3 (BioGRID) [PMID 35563538]; CUL7 (BioGRID) [PMID 24711643]; DCAF4 (BioGRID) [PMID 37689310]; DDB1 (BioGRID) [PMID 35831314]; DDRGK1 (BioGRID) [PMID 32807901]; DDX23 (BioGRID) [PMID 34079125]; DDX41 (IntAct) [PMID 25920683]; DHX8 (BioGRID) [PMID 34079125]; DISC1 (IntAct) [PMID 31413325]; DNAJA1 (BioGRID) [PMID 35831314]; DOT1L (BioGRID) [PMID 35850772]; DPF2 (BioGRID) [PMID 28533407]; DYNC1I2 (BioGRID) [PMID 35831314]; EAF1 (BioGRID) [PMID 26186194]; ECT2 (BioGRID) [PMID 31586073]; EED (BioGRID) [PMID 24457600]; EFTUD2 (BioGRID) [PMID 28515276]; EGFR (BioGRID) [PMID 28065597]; ELK4 (IntAct/BioGRID) [PMID 31980649]; EML4 (BioGRID) [PMID 35831314]; ENO1 (BioGRID) [PMID 22658674].
LUC7L3 interacts with ESR1 (IntAct/BioGRID) [PMID 21182205]; FBP1 (BioGRID) [PMID 32041737]; FBXW7 (BioGRID) [PMID 33658012]; FOLR1 (BioGRID) [PMID 34185411]; GRB7 (BioGRID) [PMID 32360748]; H2AC14 (BioGRID) [PMID 35831314]; H4C1 (BioGRID) [PMID 30804502]; H4C11 (BioGRID) [PMID 30804502]; H4C12 (BioGRID) [PMID 30804502]; H4C13 (BioGRID) [PMID 30804502]; H4C14 (BioGRID) [PMID 30804502]; H4C15 (BioGRID) [PMID 30804502]; H4C16 (BioGRID) [PMID 30804502]; H4C2 (BioGRID) [PMID 30804502]; H4C3 (BioGRID) [PMID 30804502]; H4C4 (BioGRID) [PMID 30804502]; H4C5 (BioGRID) [PMID 30804502]; H4C6 (BioGRID) [PMID 30804502]; H4C8 (BioGRID) [PMID 30804502]; H4C9 (BioGRID) [PMID 30804502]; HAT1 (BioGRID) [PMID 35831314]; HDAC1 (BioGRID) [PMID 35831314]; HDLBP (BioGRID) [PMID 36244648]; HERC2 (BioGRID) [PMID 29511261]; HNRNPL (BioGRID) [PMID 28611215].
LUC7L3 interacts with HNRNPU (BioGRID) [PMID 22939629]; ITSN2 (BioGRID) [PMID 22558309]; JMJD6 (IntAct/BioGRID) [PMID 28514442, 33961781]; JUN (IntAct) [PMID 25609649]; KIF14 (BioGRID) [PMID 31586073]; KIF20A (BioGRID) [PMID 31586073]; KIF23 (BioGRID) [PMID 31586073]; LARP7 (IntAct) [PMID 18281698]; LMNA (BioGRID) [PMID 25948554]; LRRFIP1 (BioGRID) [PMID 35831314]; LRRK2 (IntAct) [PMID 31046837]; LUC7L (BioGRID) [PMID 26186194]; LUC7L2 (IntAct/BioGRID) [PMID 24981860, 26186194, 35831314]; MAFB (BioGRID) [PMID 31822558]; MAPT (IntAct) [PMID 35063084]; MED19 (IntAct) [PMID 15175163]; MED29 (IntAct) [PMID 15175163]; MEN1 (BioGRID) [PMID 35850772]; MEPCE (BioGRID) [PMID 17643375]; MLH1 (IntAct/BioGRID) [PMID 32296183]; MOV10 (BioGRID) [PMID 22658674]; MRPS27 (BioGRID) [PMID 35831314]; MTMR2 (BioGRID) [PMID 35271311]; MYC (BioGRID) [PMID 36424410]; NABP2 (IntAct/BioGRID) [PMID 26496610].
LUC7L3 interacts with NF2 (BioGRID) [PMID 26549023]; NFIA (BioGRID) [PMID 22939629]; NLRP3 (IntAct/BioGRID) [PMID 26496610]; NR2C2 (BioGRID) [PMID 30463901]; NTRK1 (BioGRID) [PMID 25921289]; NUP43 (BioGRID) [PMID 37689310]; NXF1 (BioGRID) [PMID 22658674, 22939629]; OASL (IntAct/BioGRID) [PMID 30833792]; OBSL1 (BioGRID) [PMID 24711643]; OGT (BioGRID) [PMID 32994395]; ONECUT1 (BIND) [PMID 14988562]; PAIP1 (BioGRID) [PMID 35831314]; PHAX (BioGRID) [PMID 35831314]; PHB1 (BioGRID) [PMID 27025967]; PLEKHA4 (BioGRID) [PMID 31091453]; POC5 (IntAct) [PMID 35709258]; PPP1CC (BioGRID) [PMID 30344098]; PRC1 (BioGRID) [PMID 31586073]; PRKN (BioGRID) [PMID 35256949, 35509820]; PRMT1 (BioGRID) [PMID 34728620]; PRPF8 (BioGRID) [PMID 28515276]; PYHIN1 (BioGRID) [PMID 28077445]; RAD18 (BioGRID) [PMID 31076518]; RAF1 (BioGRID) [PMID 36244648]; RBBP7 (BioGRID) [PMID 37689310].
LUC7L3 interacts with RC3H1 (BioGRID) [PMID 30209976]; RCC1 (BioGRID) [PMID 22939629]; RIGI (BioGRID) [PMID 32513696]; RIOK1 (BioGRID) [PMID 21081503]; RNF113A (BioGRID) [PMID 35819319]; RNF2 (BioGRID) [PMID 24457600]; RNPS1 (IntAct/BioGRID) [PMID 14729963, 17353931]; RRP1B (IntAct/BioGRID) [PMID 19710015, 23604122]; RUVBL2 (BioGRID) [PMID 35831314]; RYBP (IntAct) [PMID 34316702]; S100A10 (IntAct/BioGRID) [PMID 30021884]; S100A9 (BioGRID) [PMID 22939629]; SART1 (BioGRID) [PMID 22939629]; SHMT2 (BioGRID) [PMID 22658674]; SKA3 (BioGRID) [PMID 33106477]; SLC16A11 (IntAct) [PMID 28666119]; SMU1 (BioGRID) [PMID 22939629]; SNRNP40 (BioGRID) [PMID 37689310]; SNRNP70 (BioGRID) [PMID 29802200]; SNRPA (BioGRID) [PMID 35271311]; SNRPB (BioGRID) [PMID 35271311]; SNRPC (BioGRID) [PMID 35271311]; SNRPD2 (BioGRID) [PMID 26344197]; SNRPF (BioGRID) [PMID 35271311]; SNW1 (BioGRID) [PMID 20467437].
LUC7L3 interacts with SRPK1 (IntAct/BioGRID) [PMID 12565863, 32707033]; SRPK2 (IntAct/BioGRID) [PMID 12565863, 23602568, 32707033]; SRPK3 (IntAct/BioGRID) [PMID 32707033]; SRSF1 (IntAct/BioGRID/HPRD) [PMID 12565863]; SRSF7 (BioGRID) [PMID 22939629]; STRAP (BioGRID) [PMID 35831314]; SUZ12 (BioGRID) [PMID 24457600]; SYN1 (IntAct/BioGRID) [PMID 26496610]; TADA2A (BioGRID) [PMID 20508642]; TBK1 (BioGRID) [PMID 37506885]; TLR10 (HPRD) [PMID 16482509]; TNIP2 (BioGRID) [PMID 27609421]; TRIM11 (BioGRID) [PMID 34767673]; TRIM31 (BioGRID) [PMID 34650049]; TRIM67 (BioGRID) [PMID 36215168]; TRMT112 (BioGRID) [PMID 22939629]; TXN (BioGRID) [PMID 35831314]; TXNIP (BioGRID) [PMID 31669268]; UBR5 (BioGRID) [PMID 31365120]; UFL1 (BioGRID) [PMID 32807901]; UHRF2 (BioGRID) [PMID 27114453]; UNK (BioGRID) [PMID 25737280]; USP7 (BioGRID) [PMID 36243803]; VAPA (BioGRID) [PMID 34079125]; VTN (BioGRID) [PMID 22939629].
LUC7L3 interacts with WWOX (BioGRID) [PMID 24550385]; WWP2 (BioGRID) [PMID 31048545]; YBX3 (BioGRID) [PMID 35831314]; YWHAG (IntAct/BioGRID/HPRD) [PMID 15324660, 17353931]; ZBTB2 (BioGRID) [PMID 33301849]; ZBTB38 (BioGRID) [PMID 29490077]; ZC3H18 (BioGRID) [PMID 29298432]; ZRANB1 (BioGRID) [PMID 35944360]; ZRANB2 (BioGRID) [PMID 26186194].
LUC7L3 is in a complex with ACIN1 (CORUM) [PMID 12226669]; ALYREF (CORUM) [PMID 12226669]; AQR (CORUM) [PMID 12226669]; BCAS2 (CORUM) [PMID 12226669]; BUD13 (CORUM) [PMID 12226669]; BUD31 (CORUM) [PMID 12226669]; CACTIN (CORUM) [PMID 12226669]; CD2BP2 (CORUM) [PMID 12226669]; CDC40 (CORUM) [PMID 12226669]; CDC5L (CORUM) [PMID 12226669]; CDK12 (CORUM) [PMID 12226669]; CFAP20 (CORUM) [PMID 12226669]; CIRBP (CORUM) [PMID 12226669]; CPSF6 (CORUM) [PMID 12226669]; CRNKL1 (CORUM) [PMID 12226669]; CTNNBL1 (CORUM) [PMID 12226669]; CWC15 (CORUM) [PMID 12226669]; CWC22 (CORUM) [PMID 12226669]; DDX17 (CORUM) [PMID 12226669]; DDX23 (CORUM) [PMID 12226669]; DDX39B (CORUM) [PMID 12226669]; DDX3X (CORUM) [PMID 12226669]; DDX41 (CORUM) [PMID 12226669]; DDX46 (CORUM) [PMID 12226669]; DDX5 (CORUM) [PMID 12226669].
LUC7L3 is in a complex with DHX15 (CORUM) [PMID 12226669]; DHX16 (CORUM) [PMID 12226669]; DHX38 (CORUM) [PMID 12226669]; DHX8 (CORUM) [PMID 12226669]; DHX9 (CORUM) [PMID 12226669]; DNAJC8 (CORUM) [PMID 12226669]; EFTUD2 (CORUM) [PMID 12226669]; EIF4A3 (CORUM) [PMID 12226669]; ESS2 (CORUM) [PMID 12226669]; HTATSF1 (CORUM) [PMID 12226669]; IGF2BP3 (CORUM) [PMID 12226669]; IK (CORUM) [PMID 12226669]; ISY1 (CORUM) [PMID 12226669]; LSM2 (CORUM) [PMID 12226669]; LSM3 (CORUM) [PMID 12226669]; LSM4 (CORUM) [PMID 12226669]; LSM6 (CORUM) [PMID 12226669]; LSM7 (CORUM) [PMID 12226669]; MAGOH (CORUM) [PMID 12226669]; MFAP1 (CORUM) [PMID 12226669]; MOV10 (CORUM) [PMID 12226669]; MTREX (CORUM) [PMID 12226669]; NCBP1 (CORUM) [PMID 12226669]; NCBP2 (CORUM) [PMID 12226669]; NUDT21 (CORUM) [PMID 12226669].
LUC7L3 is in a complex with PABPC1 (CORUM) [PMID 12226669]; PAXBP1 (CORUM) [PMID 12226669]; PLRG1 (CORUM) [PMID 12226669]; PPIE (CORUM) [PMID 12226669]; PPIH (CORUM) [PMID 12226669]; PPIL1 (CORUM) [PMID 12226669]; PPIL2 (CORUM) [PMID 12226669]; PPIL3 (CORUM) [PMID 12226669]; PPM1G (CORUM) [PMID 12226669]; PPWD1 (CORUM) [PMID 12226669]; PRP4K (CORUM) [PMID 12226669]; PRPF18 (CORUM) [PMID 12226669]; PRPF19 (CORUM) [PMID 12226669]; PRPF3 (CORUM) [PMID 12226669]; PRPF31 (CORUM) [PMID 12226669]; PRPF4 (CORUM) [PMID 12226669]; PRPF40A (CORUM) [PMID 12226669]; PRPF6 (CORUM) [PMID 12226669]; PRPF8 (CORUM) [PMID 12226669]; PUF60 (CORUM) [PMID 12226669]; RBM15 (CORUM) [PMID 12226669]; RBM17 (CORUM) [PMID 12226669]; RBM22 (CORUM) [PMID 12226669]; RBM25 (CORUM) [PMID 12226669]; RBM39 (CORUM) [PMID 12226669].
LUC7L3 is in a complex with RBM8A (CORUM) [PMID 12226669]; RNPS1 (CORUM) [PMID 12226669]; SART1 (CORUM) [PMID 12226669]; SF1 (CORUM) [PMID 12226669]; SF3A1 (CORUM) [PMID 12226669]; SF3A2 (CORUM) [PMID 12226669]; SF3A3 (CORUM) [PMID 12226669]; SF3B1 (CORUM) [PMID 12226669]; SF3B2 (CORUM) [PMID 12226669]; SF3B3 (CORUM) [PMID 12226669]; SF3B4 (CORUM) [PMID 12226669]; SF3B6 (CORUM) [PMID 12226669]; SLU7 (CORUM) [PMID 12226669]; SMNDC1 (CORUM) [PMID 12226669]; SMU1 (CORUM) [PMID 12226669]; SNRNP200 (CORUM) [PMID 12226669]; SNRNP27 (CORUM) [PMID 12226669]; SNRNP40 (CORUM) [PMID 12226669]; SNRNP70 (CORUM) [PMID 12226669]; SNRPA (CORUM) [PMID 12226669]; SNRPA1 (CORUM) [PMID 12226669]; SNRPB (CORUM) [PMID 12226669]; SNRPB2 (CORUM) [PMID 12226669]; SNRPC (CORUM) [PMID 12226669]; SNRPD1 (CORUM) [PMID 12226669].
LUC7L3 is in a complex with SNRPD2 (CORUM) [PMID 12226669]; SNRPD3 (CORUM) [PMID 12226669]; SNRPE (CORUM) [PMID 12226669]; SNRPF (CORUM) [PMID 12226669]; SNRPG (CORUM) [PMID 12226669]; SNU13 (CORUM) [PMID 12226669]; SNW1 (CORUM) [PMID 12226669]; SPEN (CORUM) [PMID 12226669]; SRRM1 (CORUM) [PMID 12226669]; SRRM2 (CORUM) [PMID 12226669]; SRRT (CORUM) [PMID 12226669]; SRSF1 (CORUM) [PMID 12226669]; SRSF11 (CORUM) [PMID 12226669]; SRSF2 (CORUM) [PMID 12226669]; SRSF3 (CORUM) [PMID 12226669]; SRSF4 (CORUM) [PMID 12226669]; SRSF5 (CORUM) [PMID 12226669]; SRSF6 (CORUM) [PMID 12226669]; SRSF7 (CORUM) [PMID 12226669]; SRSF9 (CORUM) [PMID 12226669]; SYF2 (CORUM) [PMID 12226669]; TCERG1 (CORUM) [PMID 12226669]; TFIP11 (CORUM) [PMID 12226669]; THOC1 (CORUM) [PMID 12226669]; THOC2 (CORUM) [PMID 12226669].
LUC7L3 is in a complex with THOC3 (CORUM) [PMID 12226669]; THOC5 (CORUM) [PMID 12226669]; THOC6 (CORUM) [PMID 12226669]; THOC7 (CORUM) [PMID 12226669]; TRA2B (CORUM) [PMID 12226669]; TRIR (CORUM) [PMID 12226669]; TXNL4A (CORUM) [PMID 12226669]; U2AF1 (CORUM) [PMID 12226669]; U2AF2 (CORUM) [PMID 12226669]; U2SURP (CORUM) [PMID 12226669]; USP39 (CORUM) [PMID 12226669]; VIRMA (CORUM) [PMID 12226669]; WBP11 (CORUM) [PMID 12226669]; WTAP (CORUM) [PMID 12226669]; XAB2 (CORUM) [PMID 12226669]; ZNF207 (CORUM) [PMID 12226669].